Gene list: regulation of DNA-templated transcription
Species: Homo sapiens
Database: Harmonizome dataset GO Biological Process Annotations 2023
Description: Any process that modulates the frequency, rate or extent of cellular DNA-templated transcription. (Gene Ontology, GO_0006355)
Link: http://amigo.geneontology.org/amigo/term/GO_0006355
Set type: biological process
Association: gene-biological process associations from curated gene annotations
Measurement: association by literature curation

Genes (1923):
AATF ABL1 ACTB ACTL6A ACTL6B ACTR5 ACTR6 ACTR8 ACTRT1 ACVR1 ACVR1B ACVR2B ACVRL1 ADIPOQ ADNP ADRA2A AEBP2 AFAP1L2 AGT AHR AIRE AJUBA AKAP17A AKR1B1 AKT1
ALX1 ALX3 ALX4 ANHX ANKRD1 ANKRD2 ANKRD49 ANXA4 APBB1 APBB2 APBB3 APOE ARGFX ARHGEF11 ARID1A ARID1B ARID2 ARID3A ARID3B ARID3C ARID4A ARID4B ARID5A ARID5B ARNT
ARNT2 ARRB1 ASCC1 ASCC2 ASCL1 ASCL3 ASCL4 ASCL5 ASH1L ASIC2 ATAD2 ATF1 ATF2 ATF3 ATF4 ATF5 ATF6 ATF6B ATF7 ATF7IP ATF7IP2 ATMIN ATOH7 ATOH8 ATP1B4
ATP2B4 ATP8B1 ATRX ATXN1 ATXN1L ATXN7 ATXN7L3 AXIN1 AZF1 BACH1 BACH2 BAHD1 BAMBI BARHL1 BARHL2 BARX1 BARX2 BASP1 BATF BATF2 BATF3 BAZ1A BAZ1B BAZ2A BAZ2B
BBS7 BBX BCL10 BCL11A BCL3 BCL6 BCL7A BCL7B BCL7C BCLAF1 BCOR BEND5 BHLHA9 BHLHE40 BHLHE41 BICRA BICRAL BIRC5 BLM BMAL1 BMAL2 BMP10 BMP2 BMP4 BMP7
BNC2 BPTF BRCA1 BRCA2 BRD1 BRD2 BRD3 BRD4 BRD7 BRD8 BRD9 BRDT BRMS1 BRPF1 BRPF3 BRWD1 BRWD3 BSX BTAF1 BTG1 BTRC CALCA CALCOCO1 CALR CAMK2D
CAMK4 CAMKK2 CAMTA1 CAMTA2 CAND2 CAPN3 CARM1 CASZ1 CBFA2T2 CBFA2T3 CBFB CBX3 CBX4 CBX5 CBY1 CC2D1A CC2D1B CCAR2 CCDC106 CCDC85B CCNK CCNL2 CCNQ CCNT1 CCNT2
CD38 CD4 CD74 CD80 CD86 CDC5L CDH1 CDK11A CDK11B CDK14 CDK15 CDK16 CDK17 CDK18 CDK2AP1 CDK5 CDK5R1 CDK5RAP2 CDKN1B CDKN1C CDKN2A CDKN2AIP CDX1 CDX2 CDX4
CEBPA CEBPB CEBPD CEBPE CEBPG CELSR2 CENPF CEP290 CHD1 CHD2 CHD3 CHD4 CHD7 CHD8 CHEK2 CHUK CIAO1 CIART CIC CIITA CIPC CITED1 CITED2 CLOCK CNBP
CNOT2 CNOT7 COL1A1 COMMD7 CPHXL2 CRABP2 CREB1 CREB3 CREB3L1 CREB3L2 CREB3L3 CREB3L4 CREB5 CREBBP CREBL2 CREBRF CREBZF CREG1 CREM CRK CRLF3 CRX CRY1 CRY2 CRYAB
CSF2 CSRNP1 CSRNP2 CSRNP3 CTBP1 CTBP2 CTCF CTCFL CTDSP1 CTNNB1 CUX1 CXXC1 CYP1A1 CYP27B1 DAB2IP DACH1 DAP DAPK3 DAXX DBP DBX1 DBX2 DDIT3 DDX17 DDX5
DEAF1 DEDD2 DEK DENND4A DEPDC1 DGKQ DHX36 DHX9 DKK3 DLX3 DLX4 DLX5 DLX6 DMAP1 DMBX1 DMRT1 DMRT2 DMRT3 DMRTA1 DMRTA2 DMRTB1 DMTF1 DNAJC2 DNM2 DNMT3A
DNMT3L DPEP1 DPF1 DPF2 DPF3 DPRX DR1 DRGX DTX3L DUX3 DUX4L1 DUX4L2 DUX4L3 DUX4L4 DUX4L5 DUX4L6 DUX4L7 DUX4L9 DUX5 DUXA DUXB DVL1 DVL2 DVL3 DXO
DYRK1A DYRK1B E2F1 E2F2 E2F3 E2F4 E2F5 E2F6 E2F7 E2F8 E4F1 EBF1 EBF2 EBF4 EDF1 EDRF1 EED EFEMP1 EGF EGFR EGR1 EGR2 EGR3 EGR4 EHF
EHMT1 EID1 EID2 EID2B ELAVL2 ELF1 ELF2 ELF3 ELF4 ELF5 ELK1 ELK3 ELK4 ELOA ELOA2 ELOC ELP2 ELP3 ELP4 EN1 EN2 ENG ENO1 ENY2 EOMES
EP300 EP400 EPAS1 EPC1 EPC2 EPO EPOP ERBB4 ERC1 ERCC6 EREG ERF ERG ERN2 ESR1 ESR2 ESRRA ESRRB ESRRG ESX1 ETS1 ETS2 ETV1 ETV2 ETV3
ETV3L ETV4 ETV5 ETV6 ETV7 EVX1 EVX2 EZH2 F2R FADS1 FAM170A FANK1 FBXL19 FBXW11 FERD3L FEV FEZF1 FGF2 FGF7 FIGLA FLI1 FOS FOSB FOSL1 FOSL2
FOXA1 FOXA2 FOXA3 FOXB1 FOXB2 FOXC1 FOXC2 FOXD1 FOXD2 FOXD3 FOXD4 FOXD4L1 FOXD4L3 FOXD4L5 FOXD4L6 FOXE1 FOXE3 FOXF1 FOXF2 FOXG1 FOXH1 FOXI1 FOXI2 FOXI3 FOXJ2
FOXJ3 FOXK1 FOXK2 FOXL1 FOXL2 FOXL3-OT1 FOXM1 FOXN1 FOXN2 FOXN3 FOXN4 FOXO1 FOXO3 FOXO3B FOXO4 FOXO6 FOXP1 FOXP2 FOXP3 FOXP4 FOXQ1 FOXR1 FOXS1 FSTL3 FUBP3
FUS FZD1 FZD2 FZD4 FZD7 GABPA GARS1 GAS6 GATA1 GATA3 GATA4 GATA6 GATAD2A GATAD2B GBX1 GBX2 GCFC2 GCLC GCM1 GCM2 GDF2 GDF6 GDF7 GET1 GFI1
GFI1B GLI1 GLI2 GLI3 GLI4 GLIS1 GLIS2 GLIS3 GLRX2 GMEB1 GMEB2 GMNN GON4L GPATCH3 GPBP1 GPBP1L1 GPI GPS2 GRHL1 GRHL2 GRHL3 GSC GSC2 GTF2H1 GTF2H2
GTF2H2C GTF2IRD1 GZF1 H1-9P HAND1 HAND2 HAS3 HAVCR2 HBP1 HCFC1 HCFC2 HCLS1 HDAC1 HDAC10 HDAC2 HDAC3 HDAC4 HDAC5 HDAC6 HDAC9 HDX HELT HES1 HES2 HES3
HES4 HES5 HES6 HES7 HESX1 HEXIM1 HEXIM2 HEY1 HEY2 HEYL HHEX HIC1 HIC2 HIF1A HIF3A HINFP HINT1 HIPK2 HIRA HIVEP1 HIVEP2 HIVEP3 HLA-DRB1 HMBOX1 HMG20A
HMGA1 HMGA2 HMGB1 HMGB1P1 HMGB2 HMGB3 HMGB4 HMGN5 HMX1 HMX2 HMX3 HNF1A HNF1B HNF4A HNF4G HNRNPAB HNRNPD HNRNPK HNRNPL HOMEZ HOPX HOXA1 HOXA10 HOXA11 HOXA13
HOXA3 HOXA4 HOXA5 HOXA6 HOXA7 HOXA9 HOXB1 HOXB13 HOXB3 HOXB4 HOXB5 HOXB6 HOXB7 HOXB8 HOXB9 HOXC10 HOXC11 HOXC13 HOXC4 HOXC5 HOXC6 HOXC8 HOXC9 HOXD1 HOXD10
HOXD11 HOXD13 HOXD3 HOXD4 HOXD8 HOXD9 HP1BP3 HR HRAS HSF1 HSF2 HSF4 HSF5 HSFX1 HSFY1 HSPA8 HTATIP2 HTATSF1 ID1 ID2 ID3 ID4 IFI16 IFNA2 IFNG
IFNK IFNL1 IGF1 IGF2 IGSF1 IKBKB IKZF1 IKZF2 IKZF3 IKZF4 IKZF5 IL10 IL1B IL31RA IL4 IL6 ILF2 ILF3 ILK ING1 ING2 ING3 ING4 ING5 INHBA
INO80 INO80B INO80C INO80D INO80E INPP5K INS INSL3 INSR IRF1 IRF2 IRF2BP1 IRF2BP2 IRF3 IRF4 IRF5 IRF6 IRF7 IRF8 IRF9 IRX1 IRX2 IRX3 IRX4 IRX5
IRX6 ISX JADE1 JADE2 JADE3 JDP2 JMJD1C JMJD6 JMY JUN JUNB JUND KANSL1 KANSL2 KANSL3 KARS1 KAT14 KAT2A KAT2B KAT5 KAT6A KAT6B KAT7 KAT8 KCNH2
KCTD1 KDM1A KDM2A KDM2B KDM3A KDM3B KDM4A KDM4C KDM5A KDM5C KDM7A KDM8 KHDRBS1 KLF1 KLF10 KLF11 KLF12 KLF13 KLF15 KLF16 KLF17 KLF2 KLF3 KLF4 KLF5
KLF6 KLF7 KLF8 KLF9 KLRG1 KMT2A KMT2B KMT2D KMT2E KMT5A KTI12 L3MBTL1 L3MBTL3 LANCL2 LBH LBHD1 LCOR LCORL LDB1 LEF1 LEUTX LHX1 LHX2 LHX3 LHX4
LHX5 LHX6 LHX8 LHX9 LIMD1 LIME1 LIMS1 LIN54 LIN9 LMX1A LMX1B LOC100419780 LOC101927685 LOC101928917 LOC105371346 LOC105372267 LOC105378952 LOC122539214 LOC390937 LOXL2 LOXL3 LRP5 LRP6 LRRFIP1 LYL1
MAD2L2 MAEL MAF MAFB MAFF MAFG MAFK MAGED1 MAGEL2 MAMLD1 MAMSTR MAP2K1 MAP2K2 MAP2K3 MAP2K7 MAP3K10 MAP3K12 MAP3K5 MAPK14 MAPRE3 MAX MAZ MBD2 MBD3 MBD3L2
MBIP MBTD1 MCM2 MCRS1 MDFIC MDM2 MDM4 MEAF6 MECOM MECP2 MED1 MED12 MED13 MED14 MED16 MED17 MED18 MED20 MED21 MED22 MED23 MED26 MED27 MED29 MED30
MED31 MED4 MED6 MED7 MED8 MEF2C MEIOSIN MELTF MEN1 MEOX1 MEOX2 MESP1 MESP2 METTL4 MGAM MIDEAS MIER1 MITF MIXL1 MKX MLF1 MLF2 MLLT1 MLLT10 MLLT11
MLLT3 MLLT6 MLX MLXIP MLXIPL MMS19 MNAT1 MNT MORF4L1 MORF4L2 MPHOSPH8 MRGBP MRPL12 MRPL36 MSANTD1 MSC MSGN1 MSL1 MSL2 MSL3 MSTN MSX1 MSX2 MT3 MTA1
MTA2 MTA3 MTDH MTERF3 MTF2 MTRES1 MXD1 MXD3 MXD4 MXI1 MYB MYBBP1A MYBL1 MYC MYCBP MYCL MYCLP1 MYCN MYF5 MYF6 MYH2 MYNN MYOCD MYOD1 MYRF
MYRFL MYT1 MYT1L MZF1 NAA15 NAA16 NAB1 NAB2 NACC1 NACC2 NANOG NANOGP8 NAT14 NCF1 NCOA1 NCOA2 NCOA6 NCOA7 NCOR1 NCOR2 NDP NDUFA13 NEK4 NEUROD1 NEUROD2
NEUROG1 NEUROG3 NFAT5 NFATC1 NFATC2 NFATC3 NFATC4 NFE2 NFE2L1 NFE2L2 NFE2L3 NFE4 NFIA NFIB NFIC NFIL3 NFIX NFKB1 NFKB2 NFRKB NFXL1 NFYA NFYB NFYC NHLH1
NHLH2 NIBAN2 NIF3L1 NIPBL NKAP NKRF NKX1-1 NKX1-2 NKX2-1 NKX2-2 NKX2-3 NKX2-4 NKX2-5 NKX2-6 NKX2-8 NKX3-1 NKX3-2 NKX6-1 NKX6-2 NKX6-3 NME2 NMNAT1 NOBOX NONO NOS1
NOTCH1 NOTCH4 NPAS1 NPAS2 NPAS3 NPAS4 NPAT NPM1 NR0B1 NR0B2 NR1D1 NR1D2 NR1H2 NR1H3 NR1H4 NR1I2 NR2C2 NR2F2 NR3C1 NR3C2 NR4A1 NR4A2 NR4A3 NR5A1 NR5A2
NR6A1 NRG1 NRL NSD1 NSD2 NSD3 NTN1 NTN3 NUP62 NUP85 NUPR2 OGG1 OGT ONECUT1 ONECUT2 ONECUT3 OR7D2 OSR2 OTX1 OTX2 OVOL1 OVOL2 OVOL3 OXSR1 PA2G4
PAK6 PARP1 PARP9 PASD1 PATZ1 PAX1 PAX2 PAX3 PAX4 PAX5 PAX6 PAX7 PAX8 PAX9 PBRM1 PBX1 PBX2P1 PBX3 PBX4 PBXIP1 PCBD2 PCGF1 PCGF3 PCGF5 PCGF6
PCID2 PDCD4 PDGFB PDX1 PER1 PER2 PERM1 PEX14 PFDN5 PGR PHB1 PHB2 PHF1 PHF10 PHF12 PHF14 PHF19 PHF20 PHF20L1 PHF5A PHF8 PHIP PHOX2A PHOX2B PIAS1
PIAS2 PIAS3 PIAS4 PICALM PIM2 PITHD1 PITX1 PITX2 PITX3 PKN1 PKNOX1 PKNOX2 PLAG1 PLAGL2 PLCB1 PML POFUT1 POLR2A POLR2K POLR2L POLR3C POLR3F POLR3G POU1F1 POU2F1
POU2F2 POU2F3 POU3F1 POU3F2 POU3F3 POU3F4 POU4F1 POU4F2 POU4F3 POU5F1 POU5F1B POU5F2 POU6F1 POU6F2 PPARA PPARD PPARG PPARGC1A PPARGC1B PPIE PPM1A PPM1F PPP1R13L PPP2CA PPP2R1A
PPP3CB PQBP1 PRAME PRDM1 PRDM11 PRDM14 PRDM15 PRDM16 PRDM2 PRDM4 PRDM5 PRDM8 PRICKLE1 PRKAA1 PRKAR1A PRKCB PRKCQ PRKRA PRMT2 PRMT5 PRMT6 PROP1 PROX1 PROX2 PRR7
PRRX2 PSEN1 PSG1 PSMC5 PSMD10 PSMD9 PSPC1 PSRC1 PTF1A PTP4A3 PTPRK PURA PURB PURG PYHIN1 QARS1 QRICH1 RAD21 RARA RAX2 RB1 RBAK RBBP4 RBBP7 RBBP8
RBFOX2 RBM15 RBM15B RBM23 RBPJ RCOR1 RCOR2 RCOR3 REL RELA RELB REPIN1 REST RET REXO4 RFX1 RFX2 RFX3 RFX4 RFX5 RFX6 RFX7 RFX8 RFXANK RFXAP
RGMB RGS14 RHOG RHOH RHOXF1 RHOXF2 RHOXF2B RING1 RIOX1 RIPPLY1 RLIM RNF10 RNF111 RNF14 RNF187 RNF2 RNF20 RNF4 RNF6 RORA RORB RORC RPL6 RPS6KA1 RPS6KA3
RPS6KA4 RPS6KA5 RREB1 RRP8 RSF1 RUNX1 RUNX1T1 RUNX2 RUNX3 RUVBL1 RUVBL2 RXRA RXRB RYBP SAFB SAFB2 SALL1 SALL2 SALL3 SALL4 SAP18 SAP30 SAP30L SATB1 SATB2
SBNO1 SBNO2 SCMH1 SCRT1 SCRT2 SCX SEC14L2 SERTAD3 SET SETBP1 SETD3 SETD5 SETDB2 SF3B3 SF3B5 SFMBT1 SFPQ SFR1 SFRP1 SFRP2 SFTPC SGF29 SHC1 SHH SHOX
SHOX2 SIM1 SIM2 SIN3A SIRT1 SIRT2 SIRT7 SIX1 SIX2 SIX3 SIX4 SIX5 SIX6 SKAP1 SKOR1 SKOR2 SLC2A4RG SLC39A8 SLTM SMAD2 SMAD3 SMAD4 SMAD5 SMAD6 SMAD7
SMAD9 SMARCA1 SMARCA2 SMARCA4 SMARCA5 SMARCAL1 SMARCB1 SMARCC1 SMARCC2 SMARCD1 SMARCD2 SMARCD3 SMARCE1 SMURF2 SNAI1 SNAI2 SNAI3 SNF8 SNW1 SNX5 SNX6 SOD2 SOHLH2 SOS1 SOST
SOX1 SOX10 SOX13 SOX14 SOX15 SOX17 SOX18 SOX2 SOX21 SOX30 SOX4 SOX5 SOX6 SOX7 SOX8 SOX9 SP100 SP110 SP140 SP140L SP2 SP4 SP6 SP7 SP8
SP9 SPACDR SPDEF SPEN SPI1 SPIB SPIC SPIN1 SPIN2A SPIN2B SPIN3 SPIN4 SPINDOC SPP1 SPTY2D1 SRCAP SREBF1 SRRT SRSF10 SRY SS18 SS18L1 SSBP2 SSX2 STAT1
STAT2 STAT3 STAT4 STAT5A STAT5B STAT6 STRA8 SUB1 SUDS3 SUFU SUMO1 SUMO4 SUPT20H SUPT20HL1 SUPT20HL2 SUPT3H SUPT4H1 SUPT7L SUV39H1 SUV39H2 TADA2A TADA2B TADA3 TAF10 TAF12
TAF15 TAF1L TAF2 TAF4 TAF5 TAF5L TAF6 TAF6L TAF7 TAF9 TAL1 TAL2 TARBP1 TASP1 TBL1X TBL1XR1 TBL1Y TBR1 TBX1 TBX10 TBX15 TBX18 TBX19 TBX2 TBX20
TBX21 TBX22 TBX3 TBX4 TBX5 TBX6 TBXT TCEA2 TCEAL7 TCF12 TCF15 TCF20 TCF21 TCF23 TCF24 TCF3 TCF4 TCF7 TCF7L1 TCF7L2 TCFL5 TCIM TEAD1 TEAD2 TEAD3
TEAD4 TEF TENM1 TERF2IP TESC TESMIN TFAM TFAP2A TFAP2B TFAP2C TFAP2D TFAP2E TFAP4 TFCP2 TFCP2L1 TFDP1 TFDP2 TFDP3 TFE3 TFEB TFEC TFPT TGFB1 TGFB1I1 TGFB3
TGFBR1 TGFBRAP1 TGIF2 THAP1 THAP10 THAP11 THAP7 THOC1 THRA THRAP3 TIAL1 TIMELESS TLE1 TLE2 TLE5 TLX1 TLX2 TLX3 TMEM98 TMPRSS6 TNF TNFRSF4 TNFSF4 TNIP1 TNIP2
TNIP3 TNNI2 TNP1 TOX TOX2 TOX3 TOX4 TP53 TP53BP1 TP53INP1 TP53INP2 TP63 TP73 TPRX1 TRAF6 TRAK1 TRERF1 TRIB3 TRIM16 TRIM22 TRIM28 TRIM33 TRIM44 TRIP4 TRPS1
TRRAP TSFM TSHZ1 TSHZ2 TSHZ3 TTC21B TULP3 TWIST1 TWIST2 UBA2 UBE2I UBE2L3 UBE2V1 UBP1 UCHL5 UIMC1 URI1 USF1 USF2 USP13 USP16 USP22 USP47 UTF1 UTP4
VENTX VEZF1 VGLL1 VGLL2 VGLL3 VGLL4 VHL VPS72 VRTN VSX1 VSX2 WAC WBP2 WBP2NL WDR5 WIZ WNT1 WNT11 WNT3A WNT4 WNT5A WNT7A WT1 WTIP WWC1
WWC2 WWC3 WWP1 WWP2 WWTR1 XBP1 XCL1 XPC XRCC5 XRCC6 YAF2 YAP1 YBX1 YEATS2 YEATS4 YWHAH YWHAQ YY1 YY1AP1 YY2 ZBED1 ZBED3 ZBED6 ZBTB10 ZBTB11
ZBTB14 ZBTB16 ZBTB18 ZBTB21 ZBTB22 ZBTB24 ZBTB3 ZBTB33 ZBTB38 ZBTB4 ZBTB40 ZBTB41 ZBTB42 ZBTB43 ZBTB46 ZBTB47 ZBTB48 ZBTB5 ZBTB7A ZBTB7B ZBTB7C ZBTB8A ZBTB8B ZBTB9 ZC3H8
ZEB1 ZEB2 ZFAT ZFHX2 ZFHX3 ZFHX4 ZFP2 ZFP36L2 ZFP37 ZFP42 ZFP90 ZFP91 ZFPL1 ZFPM2 ZFTA ZFX ZFY ZGLP1 ZGPAT ZHX1 ZHX2 ZHX3 ZIC1 ZIC2 ZIC3
ZIC4 ZIC5 ZIM2 ZKSCAN1 ZKSCAN2 ZKSCAN3 ZKSCAN4 ZKSCAN5 ZKSCAN8 ZMIZ1 ZMIZ2 ZMYM2 ZMYND11 ZMYND15 ZNF100 ZNF101 ZNF114 ZNF117 ZNF12 ZNF138 ZNF14 ZNF141 ZNF142 ZNF143 ZNF146
ZNF148 ZNF165 ZNF174 ZNF18 ZNF195 ZNF2 ZNF202 ZNF205 ZNF212 ZNF213 ZNF215 ZNF217 ZNF219 ZNF22 ZNF221 ZNF224 ZNF232 ZNF236 ZNF239 ZNF24 ZNF253 ZNF256 ZNF257 ZNF263 ZNF268
ZNF273 ZNF274 ZNF275 ZNF276 ZNF280A ZNF280B ZNF280C ZNF280D ZNF281 ZNF282 ZNF284 ZNF287 ZNF292 ZNF296 ZNF316 ZNF318 ZNF322 ZNF326 ZNF331 ZNF33A ZNF341 ZNF345 ZNF35 ZNF350 ZNF354A
ZNF358 ZNF362 ZNF367 ZNF37A ZNF382 ZNF383 ZNF394 ZNF395 ZNF396 ZNF397 ZNF398 ZNF408 ZNF410 ZNF423 ZNF425 ZNF430 ZNF431 ZNF433 ZNF438 ZNF44 ZNF441 ZNF442 ZNF443 ZNF444 ZNF446
ZNF449 ZNF460 ZNF479 ZNF485 ZNF486 ZNF488 ZNF492 ZNF496 ZNF497 ZNF500 ZNF501 ZNF502 ZNF503 ZNF506 ZNF510 ZNF516 ZNF517 ZNF518A ZNF518B ZNF519 ZNF524 ZNF525 ZNF536 ZNF540 ZNF541
ZNF562 ZNF563 ZNF564 ZNF567 ZNF568 ZNF57 ZNF575 ZNF579 ZNF580 ZNF597 ZNF608 ZNF609 ZNF613 ZNF621 ZNF625 ZNF626 ZNF627 ZNF628 ZNF639 ZNF644 ZNF646 ZNF648 ZNF649 ZNF652 ZNF653
ZNF658 ZNF66 ZNF660 ZNF662 ZNF664 ZNF667 ZNF671 ZNF672 ZNF675 ZNF676 ZNF678 ZNF679 ZNF680 ZNF682 ZNF683 ZNF691 ZNF692 ZNF695 ZNF696 ZNF697 ZNF700 ZNF703 ZNF704 ZNF706 ZNF707
ZNF708 ZNF709 ZNF71 ZNF710 ZNF711 ZNF713 ZNF714 ZNF716 ZNF718 ZNF723 ZNF724 ZNF727 ZNF730 ZNF732 ZNF735 ZNF736 ZNF737 ZNF740 ZNF746 ZNF75CP ZNF75D ZNF76 ZNF763 ZNF771 ZNF777
ZNF780B ZNF784 ZNF787 ZNF791 ZNF799 ZNF821 ZNF823 ZNF827 ZNF829 ZNF83 ZNF835 ZNF844 ZNF85 ZNF853 ZNF865 ZNF876P ZNF878 ZNF883 ZNF90 ZNF92 ZNF98 ZNHIT1 ZNHIT3 ZP3 ZSCAN1
ZSCAN10 ZSCAN12 ZSCAN16 ZSCAN18 ZSCAN20 ZSCAN21 ZSCAN22 ZSCAN23 ZSCAN25 ZSCAN26 ZSCAN29 ZSCAN31 ZSCAN32 ZSCAN4 ZSCAN5A ZSCAN5B ZSCAN5C ZSCAN5DP ZSCAN9 ZXDA ZXDB ZXDC ZZZ3
